T-1330
Homo sapiens, Probes & Drugs

Targets (7):
- ALDH1A1 (aldehyde dehydrogenase 1 family member A1): biochemical pActivity 4.45
- GAA (alpha glucosidase): biochemical pActivity 4.95
- HTT (huntingtin): biochemical pActivity 4.45
- KDM4E (lysine demethylase 4E): biochemical pActivity 4.65
- LMNA (lamin A/C): biochemical pActivity 5.85
- MAPT (microtubule associated protein tau): biochemical pActivity 4.85
- RORC (RAR related orphan receptor C): biochemical pActivity 4.45
